Gene set: KEGG_MEDICUS_REFERENCE_TNFSF4_TNFRSF4_SIGNALING_PATHWAY
Species: Homo sapiens
Database: MSigDB 2026.2.Hs, KEGG MEDICUS pathways
Description: Pathway Definition from KEGG: TNFSF4 -> TNFRSF4 -> TRAF2/3/5. TNFSF4-TNFRSF4 signaling pathway. Pathway ID: N01796. Pathway type: Reference. Pathway class: nt06516 TNF signaling.
Exact source: N01796

Members (5):
TRAF5, TNFRSF4, TRAF2, TRAF3, TNFSF4
